CCDC26 (Homo sapiens): relations recorded in curated interaction databases

CCDC26 interacts with ADAMTSL4 (BioGRID) [PMID 25416956]; BANP (BioGRID) [PMID 25416956]; KRT40 (BioGRID) [PMID 25416956]; KRTAP10-3 (BioGRID) [PMID 25416956]; KRTAP10-7 (BioGRID) [PMID 25416956]; KRTAP10-8 (BioGRID) [PMID 25416956]; KRTAP10-9 (BioGRID) [PMID 25416956]; NOTCH2NLA (BioGRID) [PMID 25416956]; TRIM54 (BioGRID) [PMID 31391242].